HP_APLASIA_HYPOPLASIA_OF_THE_VERTEBRAE
Homo sapiens, MSigDB 2026.2.Hs, Human Phenotype Ontology

Aplasia/Hypoplasia of the vertebrae

Exact source: HP:0008515

Members (37):
- ACVR1 (activin A receptor type 1)
- ARSL (arylsulfatase L)
- CLCN3 (Cl-/H+ antiporter 3)
- COL11A1 (collagen type XI alpha 1 chain)
- COL2A1 (collagen type II alpha 1 chain)
- CSPP1 (centrosome and spindle pole associated protein 1)
- DDRGK1 (DDRGK domain containing 1)
- EBP (EBP cholestenol delta-isomerase)
- FLNB (filamin B)
- FN1 (fibronectin 1)
- FUZ (fuzzy planar cell polarity protein)
- GLB1 (galactosidase beta 1)
- GNS (glucosamine (N-acetyl)-6-sulfatase)
- INPPL1 (inositol polyphosphate phosphatase like 1)
- KIAA0586 (KIAA0586)
- LBR (lamin B receptor)
- NOTCH2 (notch receptor 2)
- NR6A1 (nuclear receptor subfamily 6 group A member 1)
- NSDHL (NAD(P) dependent 3-beta-hydroxysteroid dehydrogenase NSDHL)
- POGZ (pogo transposable element derived with ZNF domain)
- POLR3A (RNA polymerase III subunit A)
- PRKAR1A (protein kinase cAMP-dependent type I regulatory subunit alpha)
- RINT1 (RAD50 interactor 1)
- RPS19 (ribosomal protein S19)
- SF3B2 (splicing factor 3b subunit 2)
- SIX6 (SIX homeobox 6)
- SLC26A2 (solute carrier family 26 member 2)
- SLC29A3 (solute carrier family 29 member 3)
- SLC35B2 (solute carrier family 35 member B2)
- SLC35D1 (solute carrier family 35 member D1)
- SOX2 (SRY-box transcription factor 2)
- SOX9 (SRY-box transcription factor 9)
- SUMF1 (sulfatase modifying factor 1)
- TCIRG1 (T cell immune regulator 1, ATPase H+ transporting V0 subunit a3)
- TNFRSF11A (TNF receptor superfamily member 11a)
- TRPV4 (transient receptor potential cation channel subfamily V member 4)
- VANGL1 (VANGL planar cell polarity protein 1)
